Organism: Homo sapiens
Source: GenCC gene-disease validity submissions

Genes (1):
- EPO (erythropoietin): limited (autosomal recessive, Ambry Genetics); limited (unknown, Labcorp Genetics (formerly Invitae)) PMID:28283061

Disease: Diamond-Blackfan anemia-like
Identifier: MONDO:0060662
